M16.61
Homo sapiens, BloodGen3 blood transcription modules

Module aggregate: A25
Method: co-expression across 16 blood transcriptome conditions

Genes (36):
AHR, AKIRIN1, ARFIP1, ARMC8, ARRDC3, ATE1, AZIN1, CASP2, CCNT2, CERT1, CNOT1, DDB1, DNAJB14, GCC2, GOLM2, GPATCH2L, LOC652388, LOC653105, MATR3, MTRR, NCOA2, NDUFAF7, NEK7, NPEPPS, PPM1B,
PRDM1, PSEN1, QKI, SCP2, SNX20, TFG, TNFSF13, TWF1, WASHC2A, YTHDC1, ZNF429
